Organism: Danio rerio
Source: FishEnrichr library GO Biological Process 2018
Set type: genes annotated to a Gene Ontology biological process

Genes (22):
opa1, fis1, si:dkey-32e23, si:dkeyp-110c12, mxe, dnm1l, slc25a46, mxa, mxf, mtfr1l, mtfp1, mul2, gdap1l1, mxd, gdap1, mxg, mtfr2, mxc, mxb, mffb, mffa, mtfr1

Set: mitochondrial fission (GO:0000266)
